# Lymphocytic Leukemia

Organism: Homo sapiens
Source: Enrichr library GeDiPNet 2023
Set type: genes associated with a disease
Resource: http://gedipnet.bicnirrh.res.in/

Genes (132):
- PCAT1 (prostate cancer associated transcript 1)
- IGHG1 (immunoglobulin heavy constant gamma 1 (G1m marker))
- DTNB (dystrobrevin beta)
- FARP2 (FERM, ARH/RhoGEF and pleckstrin domain protein 2)
- RFX7 (regulatory factor X7)
- DRAIC (downregulated RNA in cancer, inhibitor of cell invasion and migration)
- GNB1 (G protein subunit beta 1)
- NOTCH1 (notch receptor 1)
- CASP8 (caspase 8)
- POLB (DNA polymerase beta)
- MIR143 (microRNA 143)
- RNASEH2A (ribonuclease H2 subunit A)
- PLCG2 (phospholipase C gamma 2)
- TSBP1-AS1 (TSBP1 and BTNL2 antisense RNA 1)
- PPP2R5C (protein phosphatase 2 regulatory subunit B'gamma)
- BMF (Bcl2 modifying factor)
- LILRA4 (leukocyte immunoglobulin like receptor A4)
- CIB3 (calcium and integrin binding family member 3)
- GRAMD1B (GRAM domain containing 1B)
- TFRC (transferrin receptor)
- VDR (vitamin D receptor)
- CCND1 (cyclin D1)
- CLPTM1L (CLPTM1 like)
- KRAS (KRas proto-oncogene, GTPase)
- SERPINB6 (serpin family B member 6)
- ZRSR2 (zinc finger CCCH-type, RNA binding motif and serine/arginine rich 2)
- LRRC34 (leucine rich repeat containing 34)
- C11orf21 (chromosome 11 open reading frame 21)
- BCL2 (BCL2 apoptosis regulator)
- NCK1 (NCK adaptor protein 1)
- BANK1 (B cell scaffold protein with ankyrin repeats 1)
- IKZF1 (IKAROS family zinc finger 1)
- IFIH1 (interferon induced with helicase C domain 1)
- ILRUN (inflammation and lipid regulator with UBA-like and NBR1-like domains)
- ULK4 (unc-51 like kinase 4)
- PIK3CA (phosphatidylinositol-4,5-bisphosphate 3-kinase catalytic subunit alpha)
- LIG4 (DNA ligase 4)
- BCL2L11 (BCL2 like 11)
- GGNBP1 (gametogenetin binding protein 1 (pseudogene))
- BAK1 (BCL2 antagonist/killer 1)
- IL19 (interleukin 19)
- RREB1 (ras responsive element binding protein 1)
- SAMHD1 (SAM and HD domain containing deoxynucleoside triphosphate triphosphohydrolase 1)
- NRAS (NRAS proto-oncogene, GTPase)
- PTGS2 (prostaglandin-endoperoxide synthase 2)
- SRSF2 (serine and arginine rich splicing factor 2)
- MTHFR (methylenetetrahydrofolate reductase)
- POT1 (protection of telomeres 1)
- RNASEH2B (ribonuclease H2 subunit B)
- ADAR (adenosine deaminase RNA specific)
- CSRNP1 (cysteine and serine rich nuclear protein 1)
- CD5 (CD5 molecule)
- OAS3 (2'-5'-oligoadenylate synthetase 3)
- FBXW7 (F-box and WD repeat domain containing 7)
- TREX1 (three prime repair exonuclease 1)
- TSBP1 (testis expressed basic protein 1)
- TP53 (tumor protein p53)
- IL6 (interleukin 6)
- OPRM1 (opioid receptor mu 1)
- CFLAR (CASP8 and FADD like apoptosis regulator)
- TOPBP1 (DNA topoisomerase II binding protein 1)
- BTK (Bruton tyrosine kinase)
- PMS2 (PMS1 homolog 2, mismatch repair system component)
- CDKN2A (cyclin dependent kinase inhibitor 2A)
- BRAF (B-Raf proto-oncogene, serine/threonine kinase)
- ELL2 (elongation factor for RNA polymerase II 2)
- CDKN2B-AS1 (CDKN2B and CDKN2A antisense cis and trans regulatory RNA 1)
- HLA-DQA1 (major histocompatibility complex, class II, DQ alpha 1)
- QPCT (glutaminyl-peptide cyclotransferase)
- IGHV3-21 (immunoglobulin heavy variable 3-21)
- FAS (Fas cell surface death receptor)
- MIR145 (microRNA 145)
- HLA-DRB1 (major histocompatibility complex, class II, DR beta 1)
- BLM (BLM RecQ like helicase)
- PPIL3 (peptidylprolyl isomerase like 3)
- CASC19 (cancer susceptibility 19)
- IKZF3 (IKAROS family zinc finger 3)
- MYC (MYC proto-oncogene, bHLH transcription factor)
- CPEB1 (cytoplasmic polyadenylation element binding protein 1)
- NCAPH2 (non-SMC condensin II complex subunit H2)
- HDLBP (high density lipoprotein binding protein)
- RPS6KB1 (ribosomal protein S6 kinase B1)
- BIRC3 (baculoviral IAP repeat containing 3)
- PMAIP1 (phorbol-12-myristate-13-acetate-induced protein 1)
- DLEU1 (deleted in lymphocytic leukemia 1)
- KLRC4 (killer cell lectin like receptor C4)
- PTPN11 (protein tyrosine phosphatase non-receptor type 11)
- P2RX7 (purinergic receptor P2X 7)
- RHOU (ras homolog family member U)
- VMP1 (vacuole membrane protein 1)
- CASP10 (caspase 10)
- NFKBIE (NFKB inhibitor epsilon)
- MDS2 (myelodysplastic syndrome 2 translocation associated)
- TNFSF11 (TNF superfamily member 11)
- HRAS (HRas proto-oncogene, GTPase)
- HLA-DQA2 (major histocompatibility complex, class II, DQ alpha 2)
- MIR4435-2HG (MIR4435-2 host gene)
- FKRP (fukutin related protein)
- ARL11 (ARF like GTPase 11)
- SP140 (SP140 nuclear body protein)
- RPS15 (ribosomal protein S15)
- IPCEF1 (interaction protein for cytohesin exchange factors 1)
- RBL2 (RB transcriptional corepressor like 2)
- TNFRSF11A (TNF receptor superfamily member 11a)
- LPP (LIM domain containing preferred translocation partner in lipoma)
- IRF4 (interferon regulatory factor 4)
- SF3B1 (splicing factor 3b subunit 1)
- LEF1 (lymphoid enhancer binding factor 1)
- ACTA2 (actin alpha 2, smooth muscle)
- BCL6 (BCL6 transcription repressor)
- PRKD2 (protein kinase D2)
- U2AF1 (U2 small nuclear RNA auxiliary factor 1)
- ACOXL (acyl-CoA oxidase like)
- PVT1 (Pvt1 oncogene)
- SF3B2 (splicing factor 3b subunit 2)
- MGAT5 (alpha-1,6-mannosylglycoprotein 6-beta-N-acetylglucosaminyltransferase)
- MYNN (myoneurin)
- ETV6 (ETS variant transcription factor 6)
- GPR37 (G protein-coupled receptor 37)
- RNASEH2C (ribonuclease H2 subunit C)
- XPO1 (exportin 1)
- SP110 (SP110 nuclear body protein)
- ACOXL-AS1 (ACOXL antisense RNA 1)
- DACT3-AS1 (DACT3 antisense RNA 1)
- IRF8 (interferon regulatory factor 8)
- HYCC2 (hyccin PI4KA lipid kinase complex subunit 2)
- ATM (ATM serine/threonine kinase)
- ITGA4 (integrin subunit alpha 4)
- FLT3 (fms related receptor tyrosine kinase 3)
- NBN (nibrin)
- SYK (spleen associated tyrosine kinase)
- SH2B3 (SH2B adaptor protein 3)
